Organism: Homo sapiens
Source: Gene Ontology annotations
Aspect: biological process
Evidence codes: IEA electronic annotation

Genes annotated directly (1):
- BIN3 (bridging integrator 3): involved in, IEA

GO term: actin cortical patch localization
Any process in which actin cortical patches are transported to, or maintained in, a specific location. An actin cortical patch is a discrete actin-containing structure found just beneath the plasma membrane in fungal cells.
Identifier: GO:0051666
Synonyms: actin cortical patch localisation; establishment and maintenance of actin cortical patch localization
Parent terms: is a cellular localization
